# Negative Regulation of Toll-Like Receptor Signaling Pathway (GO:0034122)

Organism: Homo sapiens
Source: Enrichr library GO Biological Process 2026
Set type: genes annotated to a Gene Ontology biological process
Resource: http://www.geneontology.org/

Genes (19):
- CACTIN (cactin, spliceosome C complex subunit)
- CD300A (CD300a molecule)
- CD300LF (CD300 molecule like family member f)
- GPR108 (G protein-coupled receptor 108)
- GPS2 (G protein pathway suppressor 2)
- IRAK3 (interleukin 1 receptor associated kinase 3)
- LGR4 (leucine rich repeat containing G protein-coupled receptor 4)
- LRRC14 (leucine rich repeat containing 14)
- NFKBIL1 (NFKB inhibitor like 1)
- NLRP2B (NLR family pyrin domain containing 2B)
- OTUD4 (OTU deubiquitinase 4)
- RNF115 (ring finger protein 115)
- SMAD6 (SMAD family member 6)
- SMPDL3B (sphingomyelin phosphodiesterase acid like 3B)
- SMURF1 (SMAD specific E3 ubiquitin protein ligase 1)
- SMURF2 (SMAD specific E3 ubiquitin protein ligase 2)
- TGFB1 (transforming growth factor beta 1)
- TYRO3 (TYRO3 protein tyrosine kinase)
- YWHAE (tyrosine 3-monooxygenase/tryptophan 5-monooxygenase activation protein epsilon)
